Organism: Drosophila melanogaster
Source: ChIP-Atlas target genes
Method: ChIP-seq peaks within 1 kb of the transcription start site, averaged over public experiments; at most 1,000 genes are listed

Genes ranked by mean peak score (1000):
ORY, RpL23A, Mpcp2, CG43246, RpL41, NaCP60E, Galphai, dco, E(Pc), Hers, Vha68-2, THADA, CG43711, MtnA, CG8500, RpL30, AGO2, CG12236, Ugt316A1, Sfxn2, Tpst, CG46311, RpL37-1, RpL37A, Ubi-p63E, TER94,
tun, milt, Cbl, Tlk, Rala, aux, fl(2)d, CG13339, Vha55, Snx3, CG31516, RpS26, RpL7, Ripalpha, Spec2, RpL13A, Dph4, lectin-28C, smg, CG5087, Socs36E, Pino, Rnb, Drice, CG9171,
CG17681, Tpr2, ro, T48, bel, Hnf4, Ubc6, NaPi-III, Maf1, Rubicon, RpL24, pico, RpS28a, Mgat2, Axn, RpS21, CG3104, CG2991, Ufd1, Rtnl1, Nup205, N, Eip63E, CG17544, CG14535,
ftz-f1, vig, Tektin-C, Smg5, cta, RpS11, CG31279, CG33170, CG33169, galectin, mthl14, E(bx), cg, cindr, sty, Dolk, CG5757, CG5098, Sar1, CG8249, l(2)k10201, Non1, Hsc70-5, CG8531, CG16957,
rdx, Sirt2, CG4360, RpL11, RpL23, CG13531, Aldh, lace, Cnx99A, Gug, CG6983, CG1354, Rm62, Ste12DOR, l(3)80Fg, RpS3A, CG3358, toc, Cyfip, Fkbp39, eIF3f1, RpL34b, CG8132, CG2017, sgll,
CG2993, Wdr62, TM4SF, spir, RpS29, RpL22, RpS4, Rcc1, RpL19, CG3776, RpS30, gro, RpL15, Ald1, eEF1alpha1, Ance, Cpsf160, Asx, Taf1, nanos, CG11779, Nelf-A, CG3337, RpL14, Nelf-E,
CG32816, Eip75B, LeuRS-m, Dhc64C, Men-b, CG6051, Cpsf6, eEF2, Ssl1, Chro, sowah, mRpS21, Droj2, CG12054, Karybeta3, jvl, CG40191, Oda, mRpS5, dom, CG30394, Glyp, CG3061, RpL38, Hrb87F,
B52, Drp1, CG4259, mRpL53, CG33155, AGO1, Tm1, tud, Tpi, Hr39, CG32267, CG14971, CG31626, capt, Tango14, CG42324, aqz, Reg-2, CG2519, ATP8A, CG10492, CG11883, Obp99b, Snx27, RpS20,
CG17746, CG17271, Xbp1, Cka, hppy, CG5510, tsr, sei, CG11360, Tim17b, CheB93b, CG31729, CG6153, CCT4, eIF4E1, DPCoAC, Sema1a, trbd, dmt, CG8861, dikar, RpS15, CG4927, CG10949, Arpc2,
l(1)G0320, RpS28b, CG46398, skd, wdn, Prp39, alph, Echs1, RNASEK, ND-AGGG, zf30C, step, RpS9, dome, Ubqn, CG42724, CG10286, CG9175, CG1416, CG5180, kra, SecS, PolI, CycT, Mtpalpha,
ATPsynC, CG8675, Su(dx), Shmt, CG3726, CG33791, CG18170, CG12104, Mondo, mib1, CG7120, Galphaq, nej, blw, CG42260, Su(var)2-HP2, Sec61beta, RpL21, CG45086, lectin-22C, Rap1, RpL32, CG7943, Nubpl, msk,
Arp3, TBC1D23, Rho1, CG8414, CG16964, CG31041, CG10600, CG42340, CG3918, Mlf, crc, Zmynd8, PolrMT, CG14339, RpS16, CG4294, RpL36A, Megf8, CG5916, Mic26-27, rempA, Tspo, RpS3, baf, IFT52,
CheA56a, COX5B, CG30122, tws, Df31, RtGEF, La, RabGGTa, Sema1b, lilli, RpL17, RpS27, Nup37, Myd88, Exn, rdgBbeta, mRpS16, Drat, Nedd4, Hrb98DE, shot, conv, Sps1, His4:CG33909, His4:CG33905,
His4:CG33903, His4:CG33901, His4:CG33889, His4:CG33887, His4:CG33885, His4:CG33883, His4:CG31611, U2af38, Stip1, RpS7, Sec61alpha, Daxx, Rcd5, CG11593, sdt, rno, mri, Rab6, Phae1, Lamp1, CG7546, ap, lolal, RpL5, mts,
VhaPPA1-1, Rack1, nemy, Not1, Nt5c, Alg-2, alt, CG7655, RpLP1, CG13690, Acadvl, RpL9, Nup154, Dlg5, CG4970, Bx, CASK, dmpd, srp, HisRS, RpL10, wcy, CG4949, shps, RpL27A,
CG31798, grn, CG13192, Nsf2, Sox14, wdb, InR, CG9003, Art4, ppk29, eEF5, CG5214, CG17734, l(2)34Fd, Rab14, dup, SRPK, PAN2, AIMP1, RpL31, CG12929, esc, Boot, RpL18, Neos,
P58IPK, CG40045, CG2059, CG1677, Ythdc1, CG12010, RpS19a, Rok, CG17490, CG1142, yps, CG34228, His2B:CG33868, Su(H), CIAPIN1, CG6700, RpS27A, Ip259, RpS10b, Vha44, Hmgs, His3:CG33866, His3:CG33863, His3:CG33860, His3:CG33857,
His3:CG33854, His3:CG33851, His3:CG33848, His3:CG33845, His3:CG33842, His3:CG33839, His3:CG33836, His3:CG33833, His3:CG33815, His3:CG33812, His3:CG33809, His3:CG33806, His3:CG33803, His3:CG31613, ast, S, Strip, Gtpx, stc, CG6470, CG11050, fsd, Pex13, tou, eIF3e,
p23, CG42446, CG17931, obe, Trissin, Gpdh1, mld, UQCR-11, DnaJ-1, cnc, RpLP0, CG7130, SCAP, eff, Usp10, Rpp20, COX6B, CG33932, CG18809, bun, c12.2, c12.1, mEFTs, Dhc36C, CG3548,
ATPsynF, apt, Rop, Ras64B, CG32939, CG18542, Polr2F, CG17698, eIF1, RpL28, scny, RpL3, CG6693, bys, RpS6, Cul2, CG15279, tko, ScpX, RpL13, Dref, CG17597, D19B, CG43293, CG5290,
velo, Sbds, betaCOP, Unr, RpS12, Adk2, mmy, psq, msl-1, CG10336, Tsp86D, SelR, CG13334, Atg16, CG40472, Smg6, prage, CG31523, Vps4, CG7772, RpS8, px, klar, Atg8a, Tim23,
OXA1L, Anp, eIF3a, CG1074, CG11885, Arpc4, RpL26, Pep, Pfdn5, CG7518, CG44194, CG17327, mura, RnpS1, His2B:CG33904, His2B:CG33898, His2B:CG33896, His2B:CG33894, His2B:CG33892, His2B:CG33890, gudu, CG5149, mod, krz, stau,
Spn55B, RpS5a, Chchd2, wal, CG13197, CG15563, SNF4Agamma, Prtl99C, CG15514, His3.3B, CCT5, CG10324, CCT3, BTBD9, Set2, CG1998, Rab1, Hsp83, CG14965, CG9467, CG8526, cic, Spf30, Pcd, CG34296,
Diap1, zpg, Rexo5, Pex10, CG12099, mor, Hel89B, Ste:CG33247, Ste:CG33237, caly, Lipt1, CG44242, CG42837, Cdk12, CG5910, CG33229, CG30349, CCT8, Sirt1, DnaJ-H, CCT2, Nup153, CG9784, CG33230, CG13926,
ABCB7, His3:CG33830, His3:CG33827, His3:CG33824, His3:CG33821, His3:CG33818, tral, sti, inc, Polr2H, CG11247, CG32022, Usp47, AdipoR, Sans, SCCRO3, Fntb, VhaAC39-1, RpS15Aa, CG15747, Cyt-b5, l(3)73Ah, RpL40, CG3702, CG3902,
Gyc76C, CG42637, CG7900, SmD3, puml, TTLL12, CG13692, Hsdl2, Atxn7, xit, Nf-YC, CG6454, CG5746, Hsc70-4, CG8306, CG40228, eca, NAT1, Csk, ari-1, CG34117, Uch-L5, Jarid2, Su(fu), Arp1,
CG30389, nsl1, Grip71, Faf2, Sod1, cnn, unc-5, VhaM9.7-b, COX8, retm, frj, D19A, CG7386, Vps16A, Tsen15, TrpRS, Hsp70Ba, CG8944, CCT6, hng1, Isha, hoip, Tapdelta, CG12863, Hsp60A,
AcCoAS, ND-49, MED19, CG7430, CG7987, CG44094, Ube4B, CIA30, CG7601, kay, CG14795, ACC, Idi, AP-2sigma, UQCR-Q, Pka-C1, Pomp, pins, CG6426, jar, Nup44A, Kdm4B, CG10321, Ubc2, PNUTS,
eIF3d1, porin, SmydA-3, Ada2b, cold, Ipk2, BNIP3, Dis3, Rrp5, mod(mdg4), Gdi, jing, Hsp110, Pop2, CG6928, Sgt, SAK, BicD, His2A:CG33865, His2A:CG33862, His2A:CG33850, His2A:CG33847, His2A:CG33844, His2A:CG33841, His2A:CG33838,
His2A:CG33835, His2A:CG33832, Ptx1, Cpr, bves, Stt3A, CG9304, CG15531, L, tmod, mRpL11, HtrA2, RYBP, CG4036, BckdhB, Adss, srl, RpS25, CG4820, ATP6AP2, RpL6, CG11362, Txl, Golgin245, CG10576,
Marf1, CG31347, CG15784, vap, Unc-115b, CG12698, CG18766, TP53INP, CG10433, ush, CG42514, CG14657, cpb, CG31223, CG13896, CG13806, Tctp, SdhC, Rab10, CG17068, Chc, Rif1, Mekk1, bin3, Atx2,
CG5292, Rbfox1, eRF3, CG43229, egl, CG13560, CG43693, H, fwd, tHMG1, CCT1, Usp1, Taf7, Elp1, EMC1, eEF1beta, Psi, gw, LeuRS, CG17593, p24-2, Gr97a, CG5521, larp, Dci,
drongo, CG9444, Etf-QO, Ephrin, Tsp42Ee, swm, Sf3a1, Mtap, Irc, CG6550, Ctu2, Yeti, CrebB, CG2765, ERR, Atg18a, Golgin97, eIF5B, alphaTub84B, Tailor, SREBP, CG5199, Abl, ecd, Arp2,
Tsp42Ed, Trf4-1, CG12112, woc, Cdk2, dod, mnb, Tak1, snRNP-U1-C, gukh, plu, Obp18a, Ste:CG33239, Acyp2, Sur-8, CG10011, l(3)80Fj, His2A:CG33808, eIF2A, SC35, yata, PAN3, ATPsyngamma, ATPsynB, rl,
CG9062, CG13220, Rab7, Epp, COX4, Ste:CG33243, MrgBP, RpS17, Nmda1, MTF-1, Jasper, CG15528, AspRS, armi, Srrm1, CG46463, ref(2)P, mtgo, ValRS, Clamp, RpL4, COX7AL2, BCAS2, Vps11, RhoGDI,
CG8004, Mef2, UQCR-C1, CycC, MED7, Cap-H2, CG2924, LSm7, BuGZ, CG17574, Keap1, Unc-115a, Pitslre, CG4042, slx1, MED31, CG9775, put, His4r, Pdrg1, Pal1, Svil, Pif1B, Pif1A, CCT7,
stx, ras, CG1628, RpS24, CG32196, pll, TfIIA-L, RpL10Ab, Pglym78, Fmr1, CG5946, CG14903, CG11882, CG11597, Capr, Letm1, Ir60b, sick, Kdm5, Tsp26A, mbf1, Nf-YA, Bet3, CycB, usp,
CG4313, eIF4G1, Son, Kap-alpha3, Sac1, Psf1, CG2003, SPoCk, Top2, GluProRS, AP-1sigma, Ggamma1, Ndf, Syb, CG10274, cyst, pAbp, Nopp140, CG7148, Fmo-2, Rtf1, CG6788, RpS18, Cpes, CG8908,
CG5569, CG6154, Fkbp14, CG9932, Gpb5, eIF2Bepsilon, Ocrl, speck, His2B:CG33910, His2B:CG33902, Cyt-c1, scra, CG1360, CG10602, His2B:CG33908, His2B:CG33906, His2B:CG33900, His2B:CG33888, His2B:CG33886, His2B:CG33884, His2B:CG33880, His2B:CG33878, His2B:CG33870, Noa36, CG46302,
CG40439, crol, His2B:CG33876, His2B:CG33874, His2B:CG33872, CG11811, RpL27, brm, Arl1, Idh, CG13751, CG16756, Sf3b3, CG42553, CG34288, roq, CG31683, CG18858, pnt, CG10026, CtBP, CG5674, Srg3, fray

Factor: fs_1_h
